U2-type catalytic step 1 spliceosome
Bos taurus, Gene Ontology annotations

A spliceosomal complex that is formed by the displacement of the U1 and U4 snRNPs from the precatalytic spliceosome; the U2, U5 and U6 snRNPs remain associated with the mRNA. This complex, sometimes called the activated spliceosome, is the catalytically active form of the spliceosome, and includes many proteins in addition to those found in the U2, and U5 and U6 snRNPs.

Identifier: GO:0071006
Synonyms: major catalytic step 1 spliceosome; U2-type activated spliceosome
Parent terms: is a U2-type spliceosomal complex; is a catalytic step 1 spliceosome
Aspect: cellular component
Evidence codes: IBA biological aspect of ancestor; IEA electronic annotation; ISS sequence or structural similarity

Genes annotated directly (6):
- RBM8A (RNA binding motif protein 8A): part of, ISS
- RBM22 (RNA binding motif protein 22): part of, IBA; IEA
- EIF4A3 (eukaryotic translation initiation factor 4A3): part of, ISS; IEA
- MAGOHB (mago homolog B, exon junction complex subunit): part of, ISS
- CASC3 (CASC3 exon junction complex subunit): part of, ISS; IEA
- PRPF19 (pre-mRNA processing factor 19): part of, IBA; IEA

Genes annotated directly: part of, IEA (36):
- SF3A1 (splicing factor 3a subunit 1)
- SF3B3 (splicing factor 3b subunit 3)
- SNRPD2 (small nuclear ribonucleoprotein D2 polypeptide)
- PPIL4 (peptidylprolyl isomerase like 4)
- DHX8 (DEAH-box helicase 8)
- YJU2 (YJU2 splicing factor homolog)
- XAB2 (XPA binding protein 2)
- SYF2 (SYF2 pre-mRNA splicing factor)
- CRNKL1 (crooked neck pre-mRNA splicing factor 1)
- KIN (Kin17 DNA and RNA binding protein)
- BUD13 (BUD13 homolog)
- PPWD1 (peptidylprolyl isomerase domain and WD repeat containing 1)
- SNRNP200 (small nuclear ribonucleoprotein U5 subunit 200)
- WDR70 (WD repeat domain 70)
- AQR (aquarius intron-binding spliceosomal factor)
- SF3A2 (splicing factor 3a subunit 2)
- CACTIN (cactin, spliceosome C complex subunit)
- CWC15 (CWC15 spliceosome associated protein homolog)
- SF3B5 (splicing factor 3b subunit 5)
- MAGOH (mago homolog, exon junction complex subunit)
- CWC25 (CWC25 spliceosome associated protein homolog)
- CDC5L (cell division cycle 5 like)
- DHX16 (DEAH-box helicase 16)
- CDC40 (cell division cycle 40)
- SNRNP40 (small nuclear ribonucleoprotein U5 subunit 40)
- SNRPB (small nuclear ribonucleoprotein polypeptides B and B1)
- SNIP1 (Smad nuclear interacting protein 1)
- SF3B2 (splicing factor 3b subunit 2)
- ISY1 (ISY1 spliceosome associated protein)
- DHX38 (DEAH-box helicase 38)
- SNW1 (SNW domain containing 1)
- PLRG1 (pleiotropic regulator 1)
- CIRSR (corepressor of RBPJ and splicing regulator)
- EFTUD2 (elongation factor Tu GTP binding domain containing 2)
- SNRPB2 (small nuclear ribonucleoprotein polypeptide B2)
- FAM32A (family with sequence similarity 32 member A)
